Gene set: SMARCC2
Species: Homo sapiens
Database: Enrichr library Enrichr Submissions TF-Gene Coocurrence
Set type: genes that most often occur with a transcription factor in gene lists submitted by users
Resource: http://amp.pharm.mssm.edu/Enrichr

Genes (299):
FOXP1, KDM6B, PLEC, FLNB, MYH9, PHF21A, HNRNPL, SF3B1, PRNP, STAT1, ACIN1, SRSF6, DDX17, PRKDC, ACTG1, HNRNPUL1, DDR2, NIPBL, DYRK1A, DBN1, FLNA, VIM, CFL1, TRRAP, MACROH2A1,
PXDN, HNRNPA1, LMNA, ZMYND8, SRSF1, DNMT3A, ENO1, MRPS12, SMARCA4, IQGAP1, EP400, BCLAF1, HNRNPK, DYNC1H1, ATP1A1, KMT2A, ANK2, GLUL, OGT, LARP1, FOS, HHAT, CSDE1, HSPH1, MPRIP,
KMT2C, ADNP, TXNIP, EIF4G1, ARHGEF2, IGF1R, PUM1, POLR1G, ARID1B, BPTF, MATR3, ZMIZ1, GNAS, PRKCSH, KMT2B, EIF4A2, PKM, HMGA1, SPEN, SFPQ, MYH10, GTF2I, AURKB, SETD5, SMARCC1,
ATP5F1A, DDOST, PARP1, SERBP1, GAPDH, HP1BP3, TOP2B, NCOR2, ALDOA, BAZ2A, ABR, ADD1, POGZ, FUS, FASN, SIN3A, LRIG1, PRKAR1A, LRP1, MRTFA, SPAG9, DPYSL2, EWSR1, HNRNPH1, HOOK1,
JUN, BHLHE40, TCF4, APP, KHDRBS1, UBR4, ANKRD11, LASP1, VCP, CUX1, TUBA1A, ATRX, CLTC, ATXN2, CREBBP, TRIP12, TUBB4B, LMNB1, NPM1, YWHAZ, TOP2A, UBR5, RPLP0, BAZ1B, SEC31A,
EIF3A, ACTB, TUBA1B, SQSTM1, PRRC2A, CHD2, UBC, NCKAP1, DNMT1, EP300, HNRNPA2B1, TRIO, THRAP3, ILF3, UBAP2L, ACLY, CALR, SRRM1, PRRC2B, WDFY3, HNRNPD, HNRNPU, MYO18A, HSPD1, SMARCA2,
GSN, NCOR1, DDX3X, RANBP2, HSP90B1, MAP4, TUBB, PSAP, MRPS7, HCFC1, NFIB, HNRNPM, SRCAP, CUL3, AHNAK, PBRM1, HSPB1, PDPK1, CTDSP2, ILF2, PNN, YWHAB, SNRNP70, BAG6, ANXA2,
SF1, DHX9, RTN4, ERBIN, WNK1, KLC1, JUND, SMC1A, TRAF3, EPRS1, TNRC6B, MAP1B, EIF4G2, MAPK1, TBL1XR1, TPR, SAFB, EEF1A1, ATP5F1B, CTNND1, YWHAQ, HSP90AA1, COPA, STAT3, NONO,
HSPA9, CAPRIN1, DNPEP, MAP4K4, KHSRP, ATP2A2, SON, DST, CD44, RERE, KPNB1, GTF3C1, STMN1, CTNNA1, ASH1L, CBX5, BRD2, CTNNB1, HSPA4, KMT2E, MYL6, ATXN2L, UBTF, POLR2A, HSP90AB1,
EIF4B, HDAC2, NUMA1, HSPA5, PCBP2, CHD6, UBA1, JUP, KDM5B, PRPF8, TCF3, ATP1B1, HUWE1, CHD8, YBX1, MYC, CDC42BPB, HOOK2, NFIA, YWHAG, PABPC1, RPS24, PKN1, TCF7L2, ARID1A,
CANX, MYCBP2, YWHAE, HNRNPC, FUBP1, SMAD3, SNRNP200, SPTAN1, NUCLEOLIN, CHD4, PRRC2C, MARCKS, RBM39, HSPA8, PHF2, TLN1, SF3B2, RPS3, ACTN4, CTCF, EIF4G3, TRIM28, SPTBN1, MACF1, MED13L,
CHD3, PIK3R1, DDX5, HDAC1, SMARCE1, NUCKS1, PPP1R12A, NCOA3, EGR1, GPI, SP1, SRRM2, MYO9B, TMPO, MLF2, EEF2, PTEN, NAP1L1, PTBP1, LUC7L3, NFIC, VCL, ITM2C, GSK3B
